GOBP_AMINO_ACID_BETAINE_METABOLIC_PROCESS
Homo sapiens, MSigDB 2026.2.Hs, GO biological process

amino-acid betaine metabolic process

Exact source: GO:0006577

Members (16):
POR CPT2 CPT1C CROT CPT1A TMLHE SHMT1 ACADL DMGDH CRAT ACADM BBOX1 BHMT ALDH9A1 CPT1B SLC25A45
